GO term: negative regulation of lens fiber cell differentiation
Species: Bos taurus
Database: Gene Ontology annotations
Description: Any process that stops, prevents or reduces the frequency, rate or extent of lens fiber cell differentiation.
Identifier: GO:1902747
Synonyms: down regulation of lens fiber cell differentiation; down regulation of lens fibre cell differentiation; down-regulation of lens fiber cell differentiation; down-regulation of lens fibre cell differentiation; downregulation of lens fiber cell differentiation; downregulation of lens fibre cell differentiation
Parent terms: is a negative regulation of epithelial cell differentiation; is a negative regulation of multicellular organismal process; is a regulation of lens fiber cell differentiation
Regulates: negatively regulates lens fiber cell differentiation
Aspect: biological process
Evidence codes: IEA electronic annotation; ISS sequence or structural similarity

Genes annotated directly (5):
- FOXE3 (forkhead box E3): involved in, IEA
- SPRED1 (sprouty related EVH1 domain containing 1): involved in, IEA
- SPRED2 (sprouty related EVH1 domain containing 2): involved in, IEA
- SPRY1 (sprouty RTK signaling antagonist 1): involved in, ISS
- SPRY2 (sprouty RTK signaling antagonist 2): involved in, ISS; IEA
